Organism: Mus musculus
Source: Enrichr library CellMarker 2024
Set type: marker genes of a cell type
Resource: http://bio-bigdata.hrbmu.edu.cn/CellMarker/

Genes (22):
- Ccl5 (C-C motif chemokine ligand 5)
- Lgals1 (lectin, galactose binding, soluble 1)
- Sell (selectin, lymphocyte)
- Nfkbia (nuclear factor of kappa light polypeptide gene enhancer in B cells inhibitor, alpha)
- Irf8 (interferon regulatory factor 8)
- Klf2 (Kruppel-like transcription factor 2 (lung))
- Prf1 (perforin 1 (pore forming protein))
- H2az1 (H2A.Z variant histone 1)
- Zeb2 (zinc finger E-box binding homeobox 2)
- Gzma (granzyme A)
- Nr4a2 (nuclear receptor subfamily 4, group A, member 2)
- Ncr1 (natural cytotoxicity triggering receptor 1)
- Nkg7 (natural killer cell group 7 sequence)
- Xcl1 (chemokine (C motif) ligand 1)
- Itga4 (integrin alpha 4)
- Klrg1 (killer cell lectin-like receptor subfamily G, member 1)
- Eomes (eomesodermin)
- Il2rb (interleukin 2 receptor, beta chain)
- Klrb1 (killer cell lectin-like receptor subfamily B member 1)
- Gzmb (granzyme B)
- Itga1 (integrin alpha 1)
- Cma1 (chymase 1, mast cell)

Gene list: Natural Killer Cell Liver Mouse
